Organism: Xenopus laevis
Source: Gene Ontology annotations
Aspect: biological process
Evidence codes: ISS sequence or structural similarity

Genes annotated directly (2):
- anapc15.L (anaphase promoting complex subunit 15 L homeolog): acts upstream of or within, ISS
- anapc16.L (anaphase promoting complex subunit 16 L homeolog): acts upstream of or within, ISS

GO term: protein branched polyubiquitination
A protein ubiquitination process in which ubiquitin monomers are attached to a protein, and then ubiquitin polymers are formed by linkages between lysine residues at various positions of the ubiquitin monomers, forming branched linkages, such as K11/K48- or K11/K63-linked chains.
Identifier: GO:0141198
Parent terms: is a protein polyubiquitination
